fork
Homo sapiens, Harmonizome dataset GeneRIF Biological Term Annotations

Set type: biological term
Association: gene-biological term associations from literature-supported statements describing functions of genes
Measurement: association by literature curation

Genes (58):
RECQL5, ASF1B, UTP3, BRCA2, FAN1, POLA1, ERCC4, CDC45, MCM4, H2AX, PCNA, CHEK1, PARP1, MTA2, CDKN1A, CLSPN, HLTF, RECQL, PKD1, HGF, TWNK, REV1, MUS81, RAD52, MCM10,
FEN1, BLM, MECP2, SLX4, TIPIN, SMARCAL1, WRN, MRE11, PRIMPOL, POLD4, NBN, LIG1, TP53BP1, ASF1A, ERCC1, ZRANB3, RECQL4, POLK, FANCM, RAD50, SETMAR, POU5F1, RAD51, SPRTN, FMR1,
ARHGEF5, TIMELESS, DTL, TOP1, ATM, ATR, RPA1, RMI1
